Organism: Mus musculus
Source: miEAA, NPInter mature

microRNAs (3):
- mmu-miR-376b-3p
- mmu-miR-539-3p
- mmu-miR-381-3p

microRNA set: NONMMUG013955
